# starch catabolic process

Organism: Homo sapiens
Source: Gene Ontology annotations
Aspect: biological process
Evidence codes: TAS traceable author statement

The chemical reactions and pathways resulting in the breakdown of starch, the most important reserve polysaccharide in plants.

Genes annotated directly (1):
- MGAM (maltase-glucoamylase): involved in, TAS PMID:9446624

Identifier: GO:0005983
Synonyms: starch breakdown; starch catabolism; starch degradation
Parent terms: is a starch metabolic process; is a glucan catabolic process
